PAPPA-AS1
Homo sapiens, Enrichr library lncHUB lncRNA Co-Expression

Set type: genes whose expression correlates most with the named gene across public RNA-seq samples
Resource: https://amp.pharm.mssm.edu/lnchub/

Genes (100):
- ABCB1 (ATP binding cassette subfamily B member 1)
- ADAMTS2 (ADAM metallopeptidase with thrombospondin type 1 motif 2)
- AHNAK2 (AHNAK nucleoprotein 2)
- AIF1L (allograft inflammatory factor 1 like)
- ARHGAP24 (Rho GTPase activating protein 24)
- ATP10D (ATPase phospholipid transporting 10D (putative))
- ATP1B1 (ATPase Na+/K+ transporting subunit beta 1)
- ATXN1L (ataxin 1 like)
- BDKRB2 (bradykinin receptor B2)
- BICC1 (BicC family RNA binding protein 1)
- BICDL1 (BICD family like cargo adaptor 1)
- CALHM5 (calcium homeostasis modulator family member 5)
- CASR (calcium sensing receptor)
- CDH16 (cadherin 16)
- CDKL1 (cyclin dependent kinase like 1)
- CLCN5 (Cl-/H+ antiporter 5)
- CLIC4 (CLIC family member 4)
- CMIP (c-Maf inducing protein)
- COBLL1 (cordon-bleu WH2 repeat protein like 1)
- COL4A4 (collagen type IV alpha 4 chain)
- CRIM1 (cysteine rich transmembrane BMP regulator 1)
- CTSC (cathepsin C)
- CTTNBP2NL (CTTNBP2 N-terminal like)
- CYS1 (cystin 1)
- DAB2 (DAB adaptor protein 2)
- EEA1 (early endosome antigen 1)
- EMX1 (empty spiracles homeobox 1)
- EVC (EvC ciliary complex subunit 1)
- FAT1 (FAT atypical cadherin 1)
- FBN1 (fibrillin 1)
- FGF16 (fibroblast growth factor 16)
- FLRT3 (fibronectin leucine rich transmembrane protein 3)
- FMO1 (flavin containing dimethylaniline monoxygenase 1)
- FOSL2 (FOS like 2, AP-1 transcription factor subunit)
- FSTL1 (follistatin like 1)
- GAL (galanin and GMAP prepropeptide)
- GALNT11 (polypeptide N-acetylgalactosaminyltransferase 11)
- GDA (guanine deaminase)
- GLIS2 (GLIS family zinc finger 2)
- GLS (glutaminase)
- GNG12 (G protein subunit gamma 12)
- GPC6 (glypican 6)
- HIF1A (hypoxia inducible factor 1 subunit alpha)
- HNF1B (HNF1 homeobox B)
- HOGA1 (4-hydroxy-2-oxoglutarate aldolase 1)
- HRH1 (histamine receptor H1)
- IMPA2 (inositol monophosphatase 2)
- INHBA (inhibin subunit beta A)
- ITGAV (integrin subunit alpha V)
- ITM2B (integral membrane protein 2B)
- JAK1 (Janus kinase 1)
- KCNJ1 (potassium inwardly rectifying channel subfamily J member 1)
- KCNJ15 (potassium inwardly rectifying channel subfamily J member 15)
- KL (klotho)
- KLF7 (KLF transcription factor 7)
- LAMB1 (laminin subunit beta 1)
- LATS2 (large tumor suppressor kinase 2)
- LEPROT (leptin receptor overlapping transcript)
- LRRC19 (leucine rich repeat containing 19)
- MAP7D3 (MAP7 domain containing 3)
- MC3R (melanocortin 3 receptor)
- MEDAG (mesenteric estrogen dependent adipogenesis)
- MIOX (myo-inositol oxygenase)
- MMP2 (matrix metallopeptidase 2)
- MYO1E (myosin IE)
- MYOM3 (myomesin 3)
- NFAT5 (nuclear factor of activated T cells 5)
- NOX4 (NADPH oxidase 4)
- ODAM (odontogenic, ameloblast associated)
- PAPPA (pappalysin 1)
- PAQR5 (progestin and adipoQ receptor family member 5)
- PCSK5 (proprotein convertase subtilisin/kexin type 5)
- PDE4D (phosphodiesterase 4D)
- PDZK1IP1 (PDZK1 interacting protein 1)
- PHLDB2 (pleckstrin homology like domain family B member 2)
- PICALM (phosphatidylinositol binding clathrin assembly protein)
- PKD2 (polycystin 2, transient receptor potential cation channel)
- PKHD1 (PKHD1 ciliary IPT domain containing fibrocystin/polyductin)
- PPP2R3A (protein phosphatase 2 regulatory subunit B''alpha)
- PTH1R (parathyroid hormone 1 receptor)
- RAB11FIP5 (RAB11 family interacting protein 5)
- RBMS1 (RNA binding motif single stranded interacting protein 1)
- SGPP1 (sphingosine-1-phosphate phosphatase 1)
- SLC12A1 (solute carrier family 12 member 1)
- SLC13A1 (solute carrier family 13 member 1)
- SLC16A4 (solute carrier family 16 member 4)
- SLC17A1 (solute carrier family 17 member 1)
- SLC22A13 (solute carrier family 22 member 13)
- SLC22A2 (solute carrier family 22 member 2)
- SLC2A13 (solute carrier family 2 member 13)
- SLC2A9 (solute carrier family 2 member 9)
- SMTNL2 (smoothelin like 2)
- SNTB2 (syntrophin beta 2)
- SNX29 (sorting nexin 29)
- SULT1C4 (sulfotransferase family 1C member 4)
- SYNE2 (spectrin repeat containing nuclear envelope protein 2)
- TGFBR1 (transforming growth factor beta receptor 1)
- TMEM43 (transmembrane protein 43)
- TSPAN33 (tetraspanin 33)
- VIP (vasoactive intestinal peptide)
